Relations of Homo sapiens ACSM4 in curated interaction databases, through Pathway Commons

ACSM4 interacts with CUL4A (BioGRID) [PMID 32235678].